Organism: Rattus norvegicus
Source: Alliance of Genome Resources disease annotations
Evidence codes: IEA electronic annotation

Associated genes (1):
- Mettl5 (methyltransferase 5, N6-adenosine): implicated via orthology, IEA based on METTL5 (Hsa), mettl5 (Dre)

Disease: autosomal recessive intellectual developmental disorder 72
An autosomal recessive intellectual developmental disorder that has material basis in homozygous mutation in the METTL5 gene on chromosome 2q31.
Identifier: DOID:0080765
Synonyms: autosomal recessive mental retardation 72; MRT72
Parent terms: is a autosomal recessive intellectual developmental disorder
